Organism: Homo sapiens
Source: ChEA3 tissue library, prostate
Content: genes co-expressed with the factor in samples of this tissue

Co-expressed genes (300):
ASPA, TTC34, RP11-484L7.2, IGFL4, SLC1A6, PDE6A, SPATA6L, GALR1, CCDC30, KLF8, CTD-2554C21.2, CTCFL, ABCA9, ZNF200, CHP2, ABRAXAS1, ZNF333, PRDM5, OLA1P3, C12orf76, KLHL6, SLC14A2, ATCAY, TMC2, TMEM106A,
EFCAB6, ATP6V0A2, NPAP1, LRRC74B, ZBTB8B, AP4S1, CCDC171, AC007326.1, CCL28, RP11-454F8.2, ASB4, SLFN12L, ZNF568, WHAMMP3, TMEM236, ZNF250, ATAD2B, EPC1, PLA2G4C, AC156455.2, ZNF19, NIBAN3, ZNF383, AGO3, RP5-1000K24.2,
ZNF611, PGBD4, PRDM7, ADH4, SHC4, ZNF283, AL023806.1, RP11-307A17.2, ARL10, GPALPP1, TRIM73, GADL1, HLA-L, PCDHA4, DELEC1, DET1, CAPS2, AMN1, KIAA2012, SANBR, PXYLP1, ITK, ZNF347, MYOM3, SCRG1,
ZNF670-ZNF695, SLC7A14, C2orf92, POU5F2, MBD5, KIF6, ZNF225, ZNF713, FAM47E, KCNC4, RP11-455G16.1, ZNF430, LIN28A, GIPR, ZNF439, CASP10, RNF115, ZNF667, SZT2, NOS1, SPEF2, ZFP42, OPRM1, FBXO24, TEX9,
ADGRE2, CFAP221, RASGRP3, CTD-2311M21.2, CARD8, TBCK, ZNF506, C5AR2, CACNB4, TPH2, ZNF234, XKR4, ZNF233, CACNG8, POC1B, MACROD2, ZNF660, ZDHHC15, SPATA17, FOXL2NB, KCNV1, ZNF850, ZFP14, CFAP97D1, USHBP1,
ZC3H12D, ZNF619, LINC00680, ZNF101, RYR3, ALG11, PATE4, GPR155, ZNF891, MAGI2, EYS, GTF2IP7, RP11-386I23.1, IL12RB1, RPH3A, APOL4, TMEM213, ZNF793, NUGGC, FAM227A, ZNF826P, RP5-1063M23.3, ZNF470, AP3B2, ZNF519,
C12orf60, ERVW-1, MYO15A, HSD17B2, CA5B, FCRL5, ZNF674, HELB, KCNA7, ABHD12B, CTC-281F24.3, OPRD1, CROCCP3, MTO1, ZNF773, RP11-153M7.3, RABGAP1L, EPPIN, TCEANC2, RP11-308D16.2, CHRM5, ODF2L, ZNF321P, ZNF626, ANKLE1,
CDKL5, LRCH3, ZNF557, CYB5R5, AC000367.1, ZNF493, SYT15, SPN, IRAK1BP1, WTIP, ZNF677, P2RX4, EPB41L4A, MCF2L2, THAP6, WHAMMP2, CYB5R4, UTS2B, L3MBTL1, RP11-229P13.2, C8orf34, C4BPB, PTCHD1, PLEKHA5, RP11-111M22.2,
FAM221A, DYNAP, CTD-2245F17.3, BAZ2B, ANXA13, ABCB5, RP11-44F14.1, RPS6KA5, ZNF431, AK9, CCDC66, CDH6, NXNL2, EVI5, ZNF382, AKR1B15, USP6NL, TESPA1, MACF1, ADCY2, POLN, NOTCH2NLA, SLC60A2, SLC13A4, ACOT11,
HCAR1, REL, PPP2R2B, HINFP, ZNF540, TNFRSF9, SMAD2, TMEM266, FGF13, DRC8, SLC24A1, CCDC32, PPP5D1P, B4GALNT2, ZNF8, GPLD1, ZNF37BP, AP002962.1, CCDC169, FBXL20, TET2, PARP8, RP11-9J18.1, DMAC2L, KIR3DX1,
VNN3P, KYNU, TCAF2, STRC, MYO9A, MEFV, ACTR3C, ST8SIA1, KLRD1, TRAPPC3L, HYKK, ZNF429, ANKS4B, ACSM2A, EFCAB5, FOXP2, HTN3, TYW5, DRC3, NBPF19, ZNF442, ALPK1, GPR137C, RP11-586D19.1, CFLAR,
CECR2, CCDC122, TSPAN10, LHFPL5, CCDC162P, RP11-568K15.1, MTRFR, TIGD1, CC2D2A, DPY19L2P2, INO80D, SAG, NANOG, RP11-226E21.4, ARHGAP15, C5AR1, TRIM33, NEDD4, ZNF665, TIAM2, CORIN, IGSF6, QPRT, C2orf81, TUT4

Transcription factor: ZNF555 (zinc finger protein 555)
